Organism: Homo sapiens
Source: GenCC gene-disease validity submissions

Genes (2):
- FLNB (filamin B): strong (autosomal recessive, Labcorp Genetics (formerly Invitae)) PMID:121408 PMID:251350; supportive (autosomal recessive, Orphanet) PMID:20301736; definitive (autosomal recessive, G2P) PMID:14991055 PMID:18257094; strong (autosomal recessive, PanelApp Australia) PMID:14991055 PMID:16801345
- MYH3 (myosin heavy chain 3): supportive (autosomal recessive, Orphanet) PMID:27381093

Disease: spondylocarpotarsal synostosis syndrome
Identifier: MONDO:0010094
